Organism: Mus musculus
Source: Alliance of Genome Resources disease annotations
Evidence codes: IEA electronic annotation

Associated genes (1):
- Khk (ketohexokinase): implicated via orthology, IEA based on KHK (Hsa)

Disease: essential fructosuria
A carbohydrate metabolic disorder characterized by elevated fructose levels in the blood and urine following ingestion of fructose and related sugars that has material basis in homozygous or compound heterozygous mutation in KHK on chromosome 2p23.3.
Identifier: DOID:0111680
Synonyms: Essential benign fructosuria; fructokinase deficiency; Fructosuria; Hepatic fructokinase deficiency; Ketohexokinase deficiency
Parent terms: is a autosomal recessive disease; is a Fructose Metabolism, Inborn Errors
